GO term: tRNA (guanine(46)-N7)-methyltransferase activity
Species: Escherichia coli K-12
Database: Gene Ontology annotations
Description: Catalysis of the reaction: guanosine46 in tRNA + S-adenosyl-L-methionine = N7-methylguanosine46 in tRNA + S-adenosyl-L-homocysteine.
Identifier: GO:0008176
Synonyms: tRNA (guanine(46)-N7-)-methyltransferase activity; tRNA (guanosine(46)-N(7))-methyltransferase activity; tRNA (guanosine(46)-N7)-methyltransferase activity; tRNA (guanosine(46)-N7-)-methyltransferase activity
Parent terms: is a tRNA (guanine) methyltransferase activity
Aspect: molecular function
Evidence codes: IBA biological aspect of ancestor; IDA direct assay; IEA electronic annotation

Genes annotated directly (1):
- trmB (tRNA m(7)G46 methyltransferase): enables, IDA PMID:12730187; IEA; IBA
